Organism: Homo sapiens
Source: Enrichr library Rare Diseases AutoRIF Gene Lists
Set type: genes associated with a disease
Resource: https://amp.pharm.mssm.edu/geneshot/

Genes (69):
CAST, IL10, SLC7A6, CD80, HLA-DQA1, CTLA4, MLN, MYD88, PIK3CD, PTK2, CD4, MSC, TLR2, APCS, TSLP, MCC, APC, PPP6C, CCR6, HP, SMAD2, REN, CXCR3, ICAM1, CD52,
LRBA, TNF, TPH1, MARCO, EGFR, CEACAM5, MALL, OAT, PSD, FABP2, CIC, CNTNAP2, KIT, SSB, ITCH, HLA-DQB1, CXCL10, CD28, AIRE, CD14, STAT3, MED1, STRADA, TJP1, STAT1,
FOXP3, FAS, CD3E, USH1C, PDCD1, NEUROG3, PRL, IL2RA, TLR4, HLA-DRB1, FASLG, CD7, CCK, NOS2, CD2, CD19, MMP2, IL17C, IL17A

Gene set: Autoimmune enteropathy
